Organism: Homo sapiens
Source: Harmonizome dataset Pathway Commons Protein-Protein Interactions
Set type: interacting protein
Association: protein-protein associations from low-throughput or high-throughput protein-protein interaction data
Measurement: association by data aggregation

Genes (5):
PRKAA2 TNIK DISC1 ARHGEF7 GAPDH

Set: PPM1E
protein phosphatase, Mg2+/Mn2+ dependent, 1E. This gene encodes a member of the PPM family of serine/threonine-protein phosphatases. The encoded protein is localized to the nucleus and dephosphorylates and inactivates multiple substrates including serine/threonine-protein kinase PAK 1, 5'-AMP-activated protein kinase (AMPK) and the multifunctional calcium/calmodulin-dependent protein kinases. Alternatively spliced transcript variants have been observed for this gene. [provided by RefSeq, May 2012] (NCBI Entrez Gene Database, 22843)
Link: http://www.ncbi.nlm.nih.gov/gene/22843
